# synapse organization

Organism: Danio rerio
Source: Gene Ontology annotations
Aspect: biological process
Evidence codes: IBA biological aspect of ancestor; IDA direct assay; IEA electronic annotation; IMP mutant phenotype; NAS non-traceable author statement

A process that is carried out at the cellular level which results in the assembly, arrangement of constituent parts, or disassembly of a synapse, the junction between a neuron and a target (neuron, muscle, or secretory cell).

Genes annotated directly (9):
- cacna1fa (calcium voltage-gated channel subunit alpha1 Fa): acts upstream of or within, IMP PMID:24419318
- dlg1a (discs large MAGUK scaffold protein 1a): involved in, NAS PMID:15660367
- dlg1b (discs large MAGUK scaffold protein 1b): involved in, NAS PMID:15660367
- dlg2 (discs large MAGUK scaffold protein 2): involved in, NAS PMID:15660367
- dlg4b (discs large MAGUK scaffold protein 4b): involved in, NAS PMID:15660367
- il1rapl1b (interleukin 1 receptor accessory protein like 1b): acts upstream of or within, IMP PMID:18657618
- nbeaa (neurobeachin a): involved in, IDA PMID:25484298; IMP PMID:25484298; IBA
- synj1 (synaptojanin 1): acts upstream of or within, IMP PMID:15470129; IMP PMID:24419318
- ush1c (Usher syndrome 1C): acts upstream of or within, IMP PMID:21757509

Genes annotated directly: involved in, IEA (7):
ptprdb, ptprsa, gphna, ptprda, ptprsb, gphnb, agrn

Genes annotated directly: involved in, IBA (10):
cntn3a.1, ppfia3, ppfia4, prrt1, shank2b, shank3b, sncgb, syn1, syn2a, syn2b

Further genes annotated to more specific terms (107):
lrrc4.2, inab, tenm4, c1ql1, ppfibp1b, chodl, zc4h2, ctbp2l, mfn2, plxna4, sez6a, inpp5ka, palm1b, nrxn3a, borcs8, cbln11, smn1, cbln12, nlgn3a, als2a, tenm3, npas4a, myo7aa, plxna3, gabrb2b,
dbnlb, lrp4, si:dkey-40c11.2, fbxo45, cbln20, nrxn1a, gabra2a, ephb3a, cnksr2b, myo9ab, pclob, gabra1, sdk1a, elfn2a, slc25a1b, lrrc4bb, nefla, gars1, bdnf, ctbp2a, get3, si:dkey-178e17.1, sdk2b, tardbpa, nlgn2a,
prkcg, bsnb, plxna2, rims3, plxna1a, plxnb1a, zdhhc2, erc1b, elfn1a, nlgn3b, shisa7b, lrrc4cb, plxnb3, clstn3, si:dkeyp-110c7.4, lrrc4ba, erc1a, nrxn1b, shisa7a, efhc2, tmem108, gabra6b, inaa, ache, ptprfb,
ppfibp1a, kirrel3b, ppfibp2b, gabra6a, c1ql4a, neff2, slc25a1a, gabra5, trip4, lrrc4.1, vwa1, gabrg1, c1ql3a, actb2, dok7b, tenm1, tjp1b, plxnc1, c1ql1l2, nrxn3b, nlgn4xa, c1ql2, cbln17, cdh2, gfpt1,
mtm1, elfn1b, palm1a, gjd2b, pdzrn3b, pdzrn3a, si:dkeyp-74b6.2

Identifier: GO:0050808
Synonyms: synapse organisation
Parent terms: is a cell junction organization
Child terms with annotated genes: synapse assembly (47); neuromuscular junction development (27); establishment of synaptic specificity at neuromuscular junction (3); synapse maturation (4); neurotransmitter-gated ion channel clustering (5); presynaptic membrane organization (2); presynapse organization (5); postsynapse organization (26); maintenance of synapse structure (21); synaptic membrane adhesion (12); presynaptic active zone organization (5)
